Organism: Homo sapiens
Source: GTRD 20.06 (part 5 of 7)
Method: at least one ChIP-seq meta-cluster of the factor in the promoter, -1000 to +100 bp from the transcription start site

Bound genes, continued:
LBR, LBX1, LBX1-AS1, LBX2, LCA5, LCA5L, LCE1E, LCE2A, LCE3A, LCE3E, LCK, LCMT1, LCMT1-AS1, LCMT1-AS2, LCN10, LCN12, LCN15, LCN2, LCN6, LCN8, LCOR, LCORL, LCP1, LDAF1, LDAH,
LDB1, LDB2, LDC1P, LDHB, LDHBP1, LDHC, LDHD, LDLR, LDLRAD1, LDLRAD2, LDLRAD3, LDLRAD4, LDLRAD4-AS3, LDLRAP1, LEF1, LEF1-AS1, LEFTY1, LEFTY2, LEKR1, LEMD1-DT, LEMD2, LEMD3, LENEP, LENG8, LENG8-AS1,
LENG9, LEP, LEPR, LEPROT, LEPROTL1, LETM1, LETM1P1, LETM2, LETMD1, LETR1, LFNG, LGALS1, LGALS12, LGALS14, LGALS3, LGALS3BP, LGALS8, LGALS9, LGALS9C, LGI2, LGI3, LGI4, LGR6, LHCGR, LHFPL3,
LHFPL4, LHFPL5, LHFPL6, LHX1, LHX2, LHX4, LHX6, LIAS, LIAT1, LIF-AS1, LIFR, LIG1, LIG3, LIG4, LILRA1, LILRA2, LILRB3, LILRB4, LIM2, LIMA1, LIMCH1, LIMD1, LIMD2, LIME1, LIMK1,
LIMK2, LIMK2P1, LIMS1, LIMS2, LIN28A, LIN28B-AS1, LIN37, LIN52, LIN54, LIN7A, LIN7B, LIN7C, LIN9, LINC-PINT, LINC00051, LINC00158, LINC00163, LINC00173, LINC00200, LINC00208, LINC00229, LINC00240, LINC00302, LINC00328-2P, LINC00339,
LINC00426, LINC00452, LINC00466, LINC00467, LINC00471, LINC00472, LINC00484, LINC00485, LINC00487, LINC00499, LINC00517, LINC00547, LINC00560, LINC00574, LINC00606, LINC00620, LINC00629, LINC00632, LINC00639, LINC00658, LINC00659, LINC00661, LINC00662, LINC00665, LINC00667,
LINC00671, LINC00680, LINC00687, LINC00690, LINC00710, LINC00839, LINC00856, LINC00861, LINC00863, LINC00869, LINC00877, LINC00881, LINC00886, LINC00896, LINC00898, LINC00910, LINC00921, LINC00933, LINC00937, LINC00943, LINC00958, LINC00964, LINC00970, LINC00989, LINC00996,
LINC01010, LINC01011, LINC01015, LINC01016, LINC01020, LINC01022, LINC01029, LINC01072, LINC01087, LINC01089, LINC01098, LINC01115, LINC01132, LINC01140, LINC01145, LINC01149, LINC01152, LINC01159, LINC01162, LINC01194, LINC01206, LINC01210, LINC01229, LINC01260, LINC01270,
LINC01273, LINC01275, LINC01276, LINC01278, LINC01291, LINC01322, LINC01337, LINC01343, LINC01353, LINC01359, LINC01376, LINC01399, LINC01402, LINC01409, LINC01426, LINC01427, LINC01431, LINC01446, LINC01448, LINC01460, LINC01465, LINC01480, LINC01482, LINC01484, LINC01497,
LINC01502, LINC01503, LINC01511, LINC01524, LINC01525, LINC01535, LINC01547, LINC01549, LINC01550, LINC01558, LINC01562, LINC01564, LINC01569, LINC01574, LINC01585, LINC01586, LINC01587, LINC01589, LINC01600, LINC01605, LINC01607, LINC01623, LINC01635, LINC01640, LINC01657,
LINC01664, LINC01671, LINC01686, LINC01703, LINC01704, LINC01708, LINC01716, LINC01730, LINC01746, LINC01748, LINC01750, LINC01778, LINC01779, LINC01780, LINC01788, LINC01827, LINC01843, LINC01844, LINC01849, LINC01852, LINC01864, LINC01872, LINC01874, LINC01886, LINC01892,
LINC01905, LINC01914, LINC01923, LINC01954, LINC01962, LINC01970, LINC01973, LINC01990, LINC01993, LINC01998, LINC02018, LINC02026, LINC02028, LINC02029, LINC02043, LINC02052, LINC02054, LINC02059, LINC02066, LINC02076, LINC02118, LINC02138, LINC02139, LINC02145, LINC02166,
LINC02168, LINC02172, LINC02193, LINC02202, LINC02209, LINC02210, LINC02210-CRHR1, LINC02212, LINC02226, LINC02236, LINC02245, LINC02269, LINC02288, LINC02310, LINC02328, LINC02345, LINC02366, LINC02372, LINC02395, LINC02404, LINC02418, LINC02453, LINC02454, LINC02458, LINC02470,
LINC02507, LINC02518, LINC02530, LINC02532, LINC02537, LINC02541, LINC02579, LINC02583, LINC02593, LINC02608, LINC02609, LINC02610, LINC02612, LINC02613, LINC02615, LINC02622, LINC02633, LINC02639, LINC02643, LINC02662, LINC02665, LINC02681, LINC02684, LINC02688, LINC02709,
LINC02710, LINC02711, LINC02716, LINC02724, LINC02733, LINC02739, LINC02749, LINC02762, LINC02766, LINC02774, LINC02777, LINC02800, LINC02817, LINC02846, LINC02848, LINC02863, LINC02880, LINC02882, LINC02884, LINC02897, LINC02900, LINC02901, LINC02931, LINC02944, LINC02953,
LINC02955, LINC02957, LINC02961, LINC02980, LINC02981, LINC02985, LINC02987, LINC03002, LINC03008, LINC03011, LINC03013, LINC03014, LINC03015, LINC03017, LINC03018, LINC03021, LINC03040, LINC03050, LINC03057, LINC03065, LINC03078, LINC03082, LINC03103, LINC03126, LINC03140,
LINC03143, LINC03234, LINGO1, LINS1, LIPA, LIPC, LIPE, LIPG, LIPJ, LIPT1, LIPT2, LITAF, LITAFD, LIX1L-AS1, LLGL1, LLGL2, LLPH, LLPH-DT, LMAN1L, LMAN2, LMAN2L, LMBR1, LMBR1L, LMBRD1, LMCD1,
LMF1, LMF2, LMLN, LMNA, LMNB2, LMNTD1, LMNTD2, LMO1, LMO3, LMO4, LMO7, LMTK1, LMTK2, LMTK3, LMX1B-DT, LNC-LBCS, LNC-RHL1, LNCEGFL7OS, LNCMB1, LNCOC1, LNP1, LNPEP, LNPK, LNX2, LOC100128059,
LOC100128079, LOC100128293, LOC100128362, LOC100128770, LOC100128833, LOC100128939, LOC100128993, LOC100129078, LOC100129573, LOC100129616, LOC100130612, LOC100130748, LOC100131939, LOC100133102, LOC100133225, LOC100287243, LOC100288123, LOC100289230, LOC100418723, LOC100419046, LOC100419318, LOC100419700, LOC100419716, LOC100419928, LOC100419977,
LOC100420116, LOC100420347, LOC100420423, LOC100420430, LOC100420466, LOC100420658, LOC100420879, LOC100420990, LOC100421093, LOC100421257, LOC100421330, LOC100421646, LOC100421751, LOC100422325, LOC100422399, LOC100422519, LOC100506235, LOC100506474, LOC100506551, LOC100507250, LOC100533628, LOC100533631, LOC100533669, LOC100533679, LOC100533852,
LOC100652758, LOC100996437, LOC100996696, LOC101060119, LOC101927188, LOC101927259, LOC101927344, LOC101927434, LOC101927557, LOC101927572, LOC101927609, LOC101927687, LOC101927702, LOC101927708, LOC101927822, LOC101927896, LOC101928188, LOC101928389, LOC101928844, LOC101928855, LOC101928965, LOC101928994, LOC101929021, LOC101929104, LOC101929270,
LOC101929372, LOC101929457, LOC101929473, LOC101929488, LOC101929494, LOC101929538, LOC101929566, LOC101929609, LOC101929657, LOC101929756, LOC102546299, LOC102723305, LOC102723324, LOC102723566, LOC102723701, LOC102723971, LOC102724087, LOC102724323, LOC105274304, LOC105369147, LOC105369167, LOC105369736, LOC105370047, LOC105370061, LOC105370103,
LOC105370792, LOC105370921, LOC105370947, LOC105371240, LOC105371335, LOC105371430, LOC105371574, LOC105371762, LOC105371789, LOC105371956, LOC105372126, LOC105372165, LOC105372244, LOC105372253, LOC105372295, LOC105372321, LOC105372348, LOC105372424, LOC105372430, LOC105372435, LOC105372480, LOC105372703, LOC105372710, LOC105372738, LOC105372969,
LOC105372988, LOC105373346, LOC105373352, LOC105373390, LOC105373411, LOC105373888, LOC105373974, LOC105374629, LOC105374655, LOC105374780, LOC105374796, LOC105374971, LOC105374974, LOC105375303, LOC105375556, LOC105375614, LOC105375826, LOC105375976, LOC105376060, LOC105376440, LOC105376654, LOC105376892, LOC105377489, LOC105378073, LOC105378289,
LOC105379178, LOC105379327, LOC105379342, LOC107984643, LOC107984851, LOC107984948, LOC107985020, LOC107985532, LOC107985792, LOC107986208, LOC107986237, LOC107986277, LOC107986448, LOC107986453, LOC107987142, LOC112268176, LOC112268270, LOC115308161, LOC122526780, LOC122539214, LOC124900192, LOC124900193, LOC124900203, LOC124900217, LOC124900256,
LOC124900275, LOC124900296, LOC124900298, LOC124900311, LOC124900316, LOC124900320, LOC124900322, LOC124900334, LOC124900339, LOC124900364, LOC124900369, LOC124900372, LOC124900380, LOC124900382, LOC124900421, LOC124900433, LOC124900824, LOC124900916, LOC124901037, LOC124901122, LOC124901194, LOC124901221, LOC124901355, LOC124901405, LOC124901449,
LOC124901990, LOC124902013, LOC124902108, LOC124902280, LOC124902439, LOC124902453, LOC124902629, LOC124902769, LOC124902860, LOC124903031, LOC124903098, LOC124903398, LOC124903413, LOC124903420, LOC124903523, LOC124903667, LOC124903931, LOC124904039, LOC124904048, LOC124904154, LOC124904242, LOC124904411, LOC124904478, LOC124904522, LOC124904535,
LOC124904542, LOC124904585, LOC124904695, LOC124904710, LOC124904769, LOC124904795, LOC124904965, LOC124905119, LOC124905170, LOC124905176, LOC124905271, LOC124906144, LOC124906189, LOC124906209, LOC124906598, LOC124906712, LOC124907725, LOC124907760, LOC124907978, LOC127814295, LOC158434, LOC284788, LOC317727, LOC339298, LOC339685,
LOC345471, LOC388282, LOC390332, LOC391741, LOC392266, LOC392787, LOC400622, LOC402229, LOC403312, LOC441239, LOC643348, LOC644746, LOC645967, LOC646548, LOC728587, LOC729707, LOC729732, LOC730098, LOC730668, LOH12CR2, LONP1, LONP2, LONRF1, LONRF2, LONRF3,
LOX, LOXHD1, LOXL1, LOXL1-AS1, LOXL3, LOXL4, LPAR1, LPAR2, LPAR5, LPAR6, LPCAT1, LPCAT2, LPCAT3, LPCAT4, LPGAT1, LPGAT1-AS1, LPGAT1P1, LPIN1, LPIN3, LPL, LPO, LPP, LPP-AS2, LRAT, LRATD1,
LRATD2, LRBA, LRCH1, LRCH2, LRCH3, LRCH4, LRFN2, LRIG2, LRIG2-DT, LRIG3, LRIG3-DT, LRMDA, LRP1, LRP10, LRP11, LRP11-AS1, LRP12, LRP2, LRP2BP, LRP3, LRP4-AS1, LRP5, LRP5L, LRP6, LRP8,
LRPPRC, LRR1, LRRC1, LRRC10B, LRRC14, LRRC18, LRRC2, LRRC23, LRRC25, LRRC27, LRRC28, LRRC34, LRRC36, LRRC37A11P, LRRC37A3, LRRC37A5P, LRRC37A6P, LRRC37B, LRRC4, LRRC40, LRRC41, LRRC42, LRRC45, LRRC46, LRRC47,
LRRC49, LRRC4B, LRRC4C, LRRC51, LRRC52-AS1, LRRC56, LRRC57, LRRC58, LRRC59, LRRC61, LRRC63, LRRC7, LRRC71, LRRC74B, LRRC75B, LRRC78P, LRRC8A, LRRC8B, LRRC8C, LRRC8C-DT, LRRC8D, LRRC8E, LRRD1, LRRFIP1, LRRFIP2,
LRRK2, LRRN1, LRRTM3, LRSAM1, LRWD1, LSG1, LSM1, LSM10, LSM11, LSM2, LSM3, LSM4, LSM5, LSM6, LSM7, LSM8, LSMEM2, LSP1, LSR, LSS, LTA4H, LTAP1, LTBP1, LTBP3, LTBP4,
LTBR, LTC4S, LTK, LTN1, LTO1, LTV1, LUC7L, LUC7L2, LUC7L3, LUCAT1, LURAP1, LURAP1L-AS1, LUZP1, LVRN, LXN, LY6E, LY6G5B, LY6G5C, LY6G6F, LY6G6F-LY6G6D, LY6S-AS1, LY75, LY75-CD302, LY86-AS1, LYAR,
LYG2, LYL1, LYN, LYNX1, LYPD1, LYPD3, LYPD5, LYPD6B, LYPD8, LYPLA1, LYPLA2, LYPLAL1, LYPLAL1-DT, LYRM1, LYRM2, LYRM4, LYRM9, LYSET, LYSMD1, LYSMD2, LYSMD3, LYSMD4, LYST, LYZL6, LZIC,
LZTFL1, LZTR1, LZTS2, LZTS3, M6PR, MAB21L1, MAB21L4, MACF1, MACIR, MACO1, MACROD2, MACROD2-AS1, MACROH2A1, MACROH2A2, MAD1L1, MAD2L1, MAD2L1BP, MAD2L2, MADCAM1, MADD, MAEA, MAF1, MAFF, MAFG, MAFK,
MAFTRR, MAG, MAGEA11, MAGEA8, MAGEB1, MAGEB2, MAGEC3, MAGED1, MAGEE2, MAGI1, MAGI1-AS1, MAGI2, MAGI2-AS3, MAGI3, MAGIX, MAGOH, MAGOH-DT, MAGOHB, MAGT1, MAHAC, MAIP1, MAK16, MAL2, MALAT1, MALL,
MALRD1, MALSU1, MALT1, MAMDC2-AS1, MAMDC4, MAML1, MAML2, MAML3, MAMSTR, MAN1A1, MAN1A2, MAN1B1, MAN2A1, MAN2A2, MAN2B1, MAN2B2, MAN2C1, MANBA, MANEAL, MANF, MANSC1, MAOA, MAP1B, MAP1LC3B, MAP1LC3B2,
MAP1S, MAP2, MAP2K1, MAP2K2, MAP2K3, MAP2K4P1, MAP2K5, MAP2K5-DT, MAP2K6, MAP2K7, MAP3K1, MAP3K10, MAP3K11, MAP3K12, MAP3K13, MAP3K14, MAP3K19, MAP3K2, MAP3K2-DT, MAP3K20, MAP3K20-AS1, MAP3K21, MAP3K4, MAP3K4-AS1, MAP3K5,
MAP3K6, MAP3K7, MAP3K7CL, MAP3K8, MAP3K9, MAP4, MAP4K1, MAP4K1-AS1, MAP4K2, MAP4K3, MAP4K3-DT, MAP4K4, MAP4K5, MAP6, MAP7, MAP7-AS1, MAP7D1, MAP7D2, MAP7D3, MAPDA, MAPK1, MAPK10, MAPK11, MAPK13, MAPK14,
MAPK3, MAPK4, MAPK6, MAPK6-DT, MAPK7, MAPK8, MAPK8IP1, MAPK8IP2, MAPK8IP3, MAPK9, MAPKAP1, MAPKAPK2, MAPKAPK3, MAPKAPK5, MAPKAPK5-AS1, MAPKBP1, MAPRE2, MAPRE3, MAPT, MARCHF1, MARCHF10, MARCHF2, MARCHF3, MARCHF4, MARCHF5,
MARCHF6, MARCHF6-DT, MARCHF7, MARCHF8, MARCHF9, MARCKSL1, MARF1, MARK1, MARK2, MARK2P19, MARK2P4, MARK3, MARK4, MARS1, MARVELD1, MARVELD2, MASCRNA, MASP1, MASP2, MAST1, MAST2, MAST3, MAST4, MASTL, MAT1A,
MAT2A, MAT2B, MATCAP2, MATK, MATN1, MATN1-AS1, MATN2, MATN3, MATN4, MATR3, MAU2, MAX, MAZ, MB, MB21D2, MBD1, MBD2, MBD3, MBD4, MBD5, MBD6, MBIP, MBL1P, MBLAC1, MBLAC2,
MBNL1, MBNL3, MBOAT1, MBOAT2, MBOAT7, MBP, MBTD1, MBTPS1, MBTPS2, MC5R, MCAM, MCAT, MCC, MCCC1, MCCC2, MCEE, MCF2L, MCF2L2, MCF2L2P1, MCFD2, MCFD2-AS1, MCL1, MCM10, MCM2, MCM3AP,
MCM3AP-AS1, MCM4, MCM7, MCM8, MCM8-AS1, MCM9, MCMBP, MCMDC2, MCOLN1, MCOLN2, MCOLN3, MCPH1, MCPH1-DT, MCRIP1, MCRIP2, MCRS1, MCTP1, MCTP2, MCU, MCUB, MCUR1, MDC1, MDFI, MDFIC, MDGA1,
MDH1, MDH1B, MDH2, MDK, MDM2, MDM4, MDN1, MDS2, ME1, MEAF6, MEAK7, MECOM, MECP2, MECR, MED10, MED12, MED12L, MED13, MED13L, MED14, MED15, MED16, MED17, MED18, MED19,
MED20, MED21, MED22, MED23, MED24, MED25, MED26, MED29, MED30, MED31, MED4, MEF2A, MEF2C, MEF2C-AS1, MEF2C-AS2, MEF2D, MEFV, MEG3, MEGF11, MEGF6, MEGF8, MEIS1, MEIS1-AS2, MEIS2, MELTF,
MELTF-AS1, MEMO1, MEN1, MEOX1, MEOX2, MEPCE, MERTK, MESD, MESP2, MEST, MESTIT1, MET, METAP1, METAP1D, METAP2, Metazoa_SRP, METRNL, METTL1, METTL13, METTL14, METTL14-DT, METTL15, METTL16, METTL17, METTL18,
METTL21A, METTL21AP1, METTL22, METTL23, METTL25, METTL25B, METTL26, METTL2B, METTL3, METTL4, METTL5, METTL6, METTL8, METTL9, MEX3B, MEX3C, MFAP1, MFAP3, MFAP4, MFF, MFF-DT, MFGE8, MFHAS1, MFN1, MFN2,
MFNG, MFSD1, MFSD11, MFSD12, MFSD2A, MFSD2B, MFSD6, MFSD8, MGA, MGAM, MGAM2, MGARP, MGAT1, MGAT3, MGAT4A, MGAT4B, MGAT4C, MGAT5, MGAT5B, MGLL, MGME1, MGRN1, MGST2, MGST3, MHENCR,
MIA2, MIA3, MIAT, MIATNB, MIB1, MIB2, MICA, MICA-AS1, MICAL1, MICAL2, MICAL3, MICALL1, MICALL2, MICB, MICF, MICOS10, MICOS10-DT, MICU1, MID1, MID1IP1, MIDEAS, MIDN, MIEF1, MIEF2, MIER1,
MIER2, MIER3, MIF4GD, MIF4GD-DT, MIGA2, MIIP, MILIP, MIMS1, MIMT1, MINAR1, MINDY1, MINDY2, MINDY2-DT, MINDY4B, MINK1, MINPP1, MIOS, MIP, MIPEP, MIPEPP3, MIPOL1, MIR1-1HG, MIR100HG, MIR106B, MIR1203,
MIR1206, MIR1207, MIR1231, MIR1250, MIR125A, MIR126, MIR1284, MIR1286, MIR1296, MIR1302-3, MIR1302-8, MIR130A, MIR130AHG, MIR1322, MIR135A1, MIR138-1, MIR142HG, MIR146B, MIR148A, MIR153-1, MIR1538, MIR155HG, MIR17HG, MIR181A2HG, MIR1827,
MIR185, MIR187, MIR188, MIR190A, MIR193BHG, MIR194-1, MIR1976, MIR200B, MIR210, MIR210HG, MIR2113HG, MIR2116, MIR219A2HG, MIR223HG, MIR2276, MIR2278, MIR22HG, MIR25, MIR26A1, MIR26B, MIR301B, MIR302A, MIR302C, MIR302CHG, MIR302D,
MIR30C1, MIR3119-1, MIR3119-2, MIR3128, MIR3131, MIR3138, MIR3142HG, MIR3143, MIR3148, MIR3150A, MIR3150BHG, MIR3155A, MIR3155B, MIR3178, MIR3185, MIR3187, MIR3188, MIR3189, MIR3190, MIR3195, MIR3199-2, MIR31HG, MIR320A, MIR34AHG, MIR34B,
MIR34C, MIR3613, MIR3621, MIR3649, MIR3665, MIR3681, MIR3681HG, MIR3689A, MIR3689B, MIR3689C, MIR3689D1, MIR3689D2, MIR3689E, MIR3689F, MIR378E, MIR378F, MIR3907, MIR3912, MIR3913-1, MIR3918, MIR3925, MIR3928, MIR3934, MIR3936HG, MIR3939,
MIR3945, MIR3976HG, MIR4252, MIR4257, MIR4262, MIR4269, MIR4277, MIR4311, MIR4326, MIR4330, MIR4429, MIR4434, MIR4435-2HG, MIR4453HG, MIR4457, MIR4458HG, MIR4466, MIR4470, MIR4472-1, MIR4483, MIR4487, MIR4488, MIR4497, MIR4498, MIR449C,
MIR4505, MIR4512, MIR4515, MIR4519, MIR4520-2, MIR4521, MIR4522, MIR4525, MIR4530, MIR4632, MIR4638, MIR4639, MIR4644, MIR4648, MIR4659A, MIR4665, MIR4669, MIR4670, MIR4674, MIR4692, MIR4695, MIR4706, MIR4710, MIR4726, MIR4727,
MIR4728, MIR4729, MIR4733HG, MIR4734, MIR4757, MIR4769, MIR4786, MIR4795, MIR503, MIR504, MIR5087, MIR5089, MIR5091, MIR5093, MIR5100, MIR516B2, MIR5188, MIR5191, MIR543, MIR548AL, MIR548AT, MIR548H3, MIR5588, MIR5684, MIR5689HG,
MIR5695, MIR5696, MIR5700, MIR5707, MIR5708, MIR575, MIR578, MIR579, MIR584, MIR6068, MIR6071, MIR6072, MIR6075, MIR6076, MIR6090, MIR6124, MIR6126, MIR616, MIR618, MIR625, MIR638, MIR641, MIR645, MIR648, MIR6504,
MIR6720, MIR6726, MIR6736, MIR6745, MIR6750, MIR6752, MIR6753, MIR6759, MIR6763, MIR6766, MIR6769B, MIR6775, MIR6781, MIR6788, MIR6799, MIR6807, MIR6815, MIR6816, MIR6821, MIR6832, MIR6841, MIR6853, MIR6882, MIR6891, MIR6892,
MIR6894, MIR7-3, MIR7-3HG, MIR7106, MIR7111, MIR7153, MIR7157, MIR760, MIR762, MIR762HG, MIR766, MIR770, MIR7974, MIR8052, MIR8056, MIR8089, MIR888, MIR9-3HG, MIR924HG, MIR93, MIR933, MIR9500, MIR99AHG, MIR99B, MIRLET7E,
MIRLET7I, MIRLET7IHG, MIS12, MISFA, MISO1, MISP3, MITD1, MITF, MIX23, MKI67, MKLN1, MKLN1-AS, MKNK1, MKNK2, MKRN1, MKRN2, MKRN2OS, MKRN3, MKS1, MLC1, MLEC, MLF1, MLF1-DT, MLF2, MLH1,
MLLT1, MLLT10, MLLT6, MLST8, MLX, MLXIP, MLXIPL, MLYCD, MMACHC, MMADHC, MMD, MME, MMEL1, MMP10, MMP15, MMP16, MMP17, MMP20-AS1, MMP24, MMP24OS, MMP25, MMP28, MMP7, MMS19, MMS22L,
MMUT, MNAT1, MND1, MNMIP1, MNS1, MNT, MNX1, MOAP1, MOB1A, MOB1B, MOB3A, MOB3B, MOB3C, MOB4, MOCOS, MOCS1, MOCS2, MOCS2-DT, MOCS3, MOG, MOGAT2, MOGS, MOK, MON1B, MON2,
MORC2, MORC2-AS1, MORC3, MORC4, MORF4L1, MORF4L2, MORN1, MORN2, MORN4, MOSMO, MOSPD1, MOSPD2, MOV10, MOV10L1, MOXD2P, MPC1, MPC1L, MPC2, MPDZ, MPG, MPHOSPH10, MPHOSPH6, MPHOSPH8, MPHOSPH9, MPI,
MPIG6B, MPLKIP, MPND, MPO, MPP1, MPP2, MPP3, MPPE1, MPPE1P2, MPPED2, MPRIP, MPV17, MPV17L2, MPV17L2P1, MPZ, MPZL1, MPZL2, MPZL3, MR1, MRAP, MRC2, MRE11, MRFAP1, MRGBP, MRGPRD,
MRGPRG, MRGPRG-AS1, MRGPRX7P, MRM2, MRM3, MRNIP, MRNIP-DT, MRO, MROH1, MROH5, MROH6, MROH7, MROH7-TTC4, MROH8, MRPL1, MRPL10, MRPL12, MRPL13, MRPL15, MRPL16, MRPL17, MRPL18, MRPL19, MRPL2, MRPL20,
MRPL20-AS1, MRPL21, MRPL22, MRPL24, MRPL27, MRPL3, MRPL30, MRPL32, MRPL33, MRPL34, MRPL35, MRPL36, MRPL37, MRPL38, MRPL39, MRPL4, MRPL40, MRPL41, MRPL43, MRPL44, MRPL45, MRPL46, MRPL47, MRPL48, MRPL49,
MRPL52, MRPL53, MRPL53P1, MRPL54, MRPL55, MRPL57, MRPL57P3, MRPL58, MRPL9, MRPS10, MRPS11, MRPS12, MRPS14, MRPS15, MRPS15P1, MRPS16, MRPS17, MRPS18A, MRPS18B, MRPS18C, MRPS2, MRPS21, MRPS21P8, MRPS22, MRPS23,
MRPS24, MRPS25, MRPS26, MRPS27, MRPS28, MRPS30, MRPS30-DT, MRPS31, MRPS31P5, MRPS33, MRPS34, MRPS36P5, MRPS9-AS1, MRPS9-AS2, MRS2, MRTFA, MRTFB, MRTO4, MS4A13, MS4A6A, MSANTD2, MSANTD2-AS1, MSANTD3, MSANTD4, MSC,
MSC-AS1, MSH2, MSH3, MSH4, MSH5, MSH5-SAPCD1, MSH6, MSI2, MSL1, MSL3, MSL3P1, MSMB, MSMO1, MSMP, MSN, MSR1, MSRB1, MSRB2, MSRB3, MST1, MST1R, MSTO1, MSX1, MT-CO1, MT-CYB,
MT-ND1, MT-ND2, MT-ND3, MT-ND4, MT-ND4L, MT-ND5, MT-ND6, MT-RNR1, MT-TA, MT-TC, MT-TE, MT-TF, MT-TG, MT-TH, MT-TI, MT-TL1, MT-TL2, MT-TM, MT-TN, MT-TP, MT-TQ, MT-TR, MT-TS2, MT-TT, MT-TW,
MT-TY, MT1A, MT1F, MT1G, MT1X, MT2A, MTA1, MTA2, MTA3, MTAP, MTARC2, MTATP6P23, MTBP, MTCH1, MTCH2, MTCL1, MTCL2, MTCL3, MTCO1P3, MTCO2P23, MTCO3P12, MTCO3P23, MTCP1, MTDH, MTDHP1,
MTERF1, MTERF3, MTERF4, MTF2, MTFMT, MTFR1, MTFR1L, MTFR2, MTG2, MTHFD1, MTHFD1L, MTHFD2L, MTHFR, MTHFS, MTHFSD, MTIF2, MTIF3, MTLN, MTMR10, MTMR11, MTMR14, MTMR3, MTMR4, MTMR7, MTMR8,
MTMR9, MTNAP1, MTND1P2, MTND2P25, MTND3P12, MTND3P4, MTND4LP23, MTND4LP25, MTND5P11, MTND5P31, MTO1, MTOR, MTPAP, MTPN, MTR, MTRF1L, MTRFR, MTRR, MTSS1, MTUS1, MTUS1-DT, MUC1, MUC12, MUC17, MUC19,
MUC20, MUC21, MUC22, MUC3A, MUC4, MUC5AC, MUC5B, MUCL1, MUL1, MUS81, MUTYH, MVB12A, MVK, MX1, MXD1, MXD3, MXI1, MXRA7, MYADM, MYB, MYBBP1A, MYBL2, MYBPC1, MYBPHL, MYC,
MYCBP, MYCBP2, MYCBP2-AS1, MYCBPAP, MYCL-AS1, MYCN, MYCNUT, MYD88, MYG1, MYH11, MYH13, MYH14, MYH7, MYH7B, MYH9, MYL10, MYL11, MYL12-AS1, MYL12A, MYL12B, MYL3, MYL4, MYL6, MYL6B, MYL6B-AS1,
MYLIP, MYMK, MYMX, MYNN, MYO15A, MYO15B, MYO18A, MYO18B, MYO19, MYO1A, MYO1B, MYO1C, MYO1D, MYO1E, MYO1H, MYO3A, MYO3B-AS1, MYO5A, MYO5B, MYO5C, MYO6, MYO7A, MYO7B, MYO9A, MYO9B,
MYOM1, MYOM2, MYOM3, MYORG, MYOT, MYOZ3, MYRF, MYRF-AS1, MYRIP, MYSM1, MYT1, MYZAP, MZB1, MZF1, MZT1, MZT2A, N4BP1, N4BP2, N4BP2L2, NAA10, NAA11, NAA16, NAA25, NAA30, NAA35,
NAA38, NAA40, NAA50, NAA50P2, NAA80, NAAA, NAALAD2, NAALADL1, NAALADL2, NAB1, NAB2, NABP1, NACA, NACA2, NACC2, NADK, NADK2, NAE1, NAF1, NAGA, NAGK, NAGLU, NAGPA, NAGS, NAIF1,
NALCN, NALF1, NALF2, NAMPT, NAMPT-AS1, NANOGP3, NANOS1, NANOS3, NANP, NANS, NAP1L1, NAP1L3, NAP1L4, NAPA, NAPEPLD, NAPG, NAPRT, NARF, NARF-AS2, NARS1, NARS2, NARS2-AS1, NASP, NAT1, NAT10,
NAT14, NAT9, NAV1, NAV2, NAV3, NAXD-AS1, NBAS, NBDY, NBEA, NBEAL1, NBEAL2, NBN, NBPF1, NBPF12, NBPF25P, NBPF3, NCAM1, NCAM1-AS2, NCAM2, NCAN, NCAPD3, NCAPG, NCAPG2, NCAPH, NCAPH2,
NCBP1, NCBP2, NCBP2AS2, NCBP2L, NCBP3, NCDN, NCEH1, NCF4, NCK1, NCK1-DT, NCK2, NCKAP1, NCKAP1L, NCKAP1P1, NCKAP5, NCKAP5L, NCLN, NCMAP, NCOA1, NCOA2, NCOA3, NCOA4, NCOA6, NCOA7, NCOR2,
NCR3, NCR3LG1, NCS1, NCSTN, NDC1, NDC80, NDE1, NDEL1, NDFIP1, NDFIP2, NDFIP2-AS1, NDRG1, NDRG2, NDRG4, NDST1, NDST2, NDST4, NDUFA1, NDUFA10, NDUFA12, NDUFA2, NDUFA3, NDUFA5, NDUFA6-DT, NDUFA9,
NDUFAB1, NDUFAF1, NDUFAF2, NDUFAF3, NDUFAF4, NDUFAF5, NDUFAF6, NDUFAF7, NDUFAF8, NDUFB1, NDUFB2, NDUFB3, NDUFB4P12, NDUFB4P2, NDUFB4P8, NDUFB5, NDUFB7, NDUFB8, NDUFB9, NDUFC1, NDUFC2, NDUFC2-KCTD14, NDUFS1, NDUFS2, NDUFS3,
NDUFS7, NDUFS8, NDUFV1, NDUFV1-DT, NDUFV2, NDUFV2-AS1, NDUFV3, NEAT1, NEB, NEBL, NECAB1, NECAB2, NECAB3, NECAP1, NECAP1P2, NECAP2, NECTIN1, NECTIN2, NECTIN4, NEDD1, NEDD4, NEDD4L, NEDD8, NEDD8-MDP1, NEDD9,
NEFH, NEFL, NEGR1, NEIL1, NEK1, NEK10, NEK11, NEK2, NEK2-DT, NEK3, NEK4, NEK6, NEK7, NEK8, NELFA, NELFCD, NELFE, NELL1, NELL2, NEMP1, NEMP2, NEMP2-DT, NENF, NENFP1, NEO1,
NES, NET1, NETO2, NEU1, NEURL1, NEURL2, NEURL3, NEURL4, NEUROD1, NEUROD2, NEUROD4, NEUROG1, NEUROG2, NEUROG2-AS1, NEUROG3, NEXMIF, NEXN, NEXN-AS1, NF1, NF2, NFASC, NFAT5, NFATC3, NFATC4, NFE2,
NFE2L2, NFE4, NFIA, NFIA-AS2, NFIB, NFIC, NFIL3, NFIX, NFKB1, NFKB2, NFKBIA, NFKBIB, NFKBID, NFKBIE, NFKBIL1, NFKBIZ, NFS1, NFU1, NFXL1, NFYA, NFYB, NFYC, NGDN, NGEF, NGF-AS1,
NGFR, NGLY1, NGRN, NHERF1, NHERF2, NHLRC3, NHLRC4, NHP2, NHSL1, NHSL2, NIBAN2, NIBAN3, NICN1, NICOL1, NIF3L1, NIFK, NIFKP1, NIFKP8, NIFKP9, NIM1K, NIN, NINJ1, NINJ2, NINJ2-AS1, NINL,
NIP7, NIPA1, NIPA2, NIPAL1, NIPAL2, NIPAL3, NIPBL, NIPSNAP2, NIPSNAP3B, NKAIN1, NKAIN2, NKAIN3, NKAIN4, NKAP, NKAPD1, NKAPP1, NKD2, NKG7, NKIRAS1, NKIRAS2, NKRF, NKTR, NKX2-1, NKX2-5, NKX3-1,
NKX3-2, NLE1, NLGN1, NLGN2, NLGN3, NLK, NLN, NLRC3, NLRC5, NLRP1, NLRP14, NLRX1, NMD3, NME1, NME1-NME2, NME2, NME4, NME5, NME6, NME7, NME9, NMNAT1, NMRAL1, NMRK1, NMRK2,
NMT1, NMT2, NMU, NMUR1, NOAZFP, NOB1, NOBOX, NOC2L, NOC3L, NOC4L, NOD1, NOD2, NOG, NOL10, NOL11, NOL12, NOL3, NOL4, NOL4L, NOL6, NOL7, NOL8, NOL9, NOLC1, NOM1,
NONO, NOP10, NOP14, NOP16, NOP2, NOP53, NOP53-AS1, NOP9, NOPCHAP1, NORAD, NOS1AP, NOS3, NOSIP, NOSTRIN, NOTCH1, NOTCH4, NOTUM, NOVA1, NOVA1-DT, NOVA2, NOX5, NOXO1, NPAS1, NPAS2, NPAS3,
NPAT, NPBWR1, NPC1, NPC2, NPDC1, NPEPPS, NPEPPSP1, NPHP1, NPHP3, NPHP3-ACAD11, NPHP3-AS1, NPHP4, NPHS1, NPL, NPM1, NPM2, NPNT, NPPB, NPR1, NPR3, NPRL2, NPRL3, NPTN, NPTX1, NPTX2,
NPW, NPY, NPY1R, NPY2R, NPY5R, NQO2, NQO2-AS1, NR0B2, NR1D1, NR1D2, NR1H2, NR1H3, NR1H4, NR1I2, NR1I3, NR2C1, NR2C2, NR2E1, NR2F1, NR2F1-AS1, NR2F2, NR2F2-AS1, NR3C2, NR4A1, NR4A2,
NR4A3, NRARP, NRBP1, NRBP2, NRCAM, NRDC, NRDE2, NREP, NRF1, NRG1, NRG2, NRG3, NRGN, NRIP1, NRIP3, NRIP3-DT, NRN1, NRN1L, NRP1, NRP2, NRSN2, NRSN2-AS1, NRTN, NRXN1, NRXN1-DT,
NRXN2, NRXN3, NSA2, NSD1, NSD2, NSD3, NSDHL, NSFL1C, NSG1, NSG2, NSL1, NSMAF, NSMCE1, NSMCE1-DT, NSMCE2, NSMCE4A, NSMF, NSRP1, NSUN2, NSUN4, NSUN6, NT5C, NT5C2, NT5C3A, NT5C3B,
NT5DC1, NT5DC2, NT5DC3, NT5DC4, NT5E, NT5M, NTAN1, NTAN1P2, NTAQ1, NTF3, NTF4, NTHL1, NTMT1, NTMT2, NTN1, NTN4, NTNG1, NTNG2, NTPCR, NTRK1, NTRK2, NTRK3, NTRK3-AS1, NTS, NUAK1,
NUAK2, NUB1, NUBP1, NUBP2, NUBPL, NUCB1, NUCB2, NUCLEOLIN, NUDC, NUDCD2, NUDCD3, NUDT1, NUDT10, NUDT11, NUDT15, NUDT16, NUDT16-DT, NUDT16L2P, NUDT17, NUDT19, NUDT19P4, NUDT22, NUDT3, NUDT4, NUDT5,
NUDT6, NUDT7, NUDT8, NUF2, NUFIP1, NUFIP2, NUMA1, NUMBL, NUP107, NUP133, NUP153, NUP155, NUP188, NUP205, NUP210, NUP214, NUP35, NUP37, NUP42, NUP43, NUP50, NUP50-DT, NUP54, NUP58, NUP62,
NUP85, NUP88, NUP93-DT, NUP98, NUPR1, NUS1, NUSAP1, NUTM1, NUTM2A-AS1, NUTM2B-AS1, NVL, NXF1, NXN, NXNL2, NXPE3, NXPH1, NXPH4, NXT2, NYAP1, NYAP2, NYNRIN, OAF, OARD1, OAS1, OAS2,
OASL, OAT, OAZ1, OAZ3, OBI1-AS1, OBSCN, OBSCN-AS1, OBSL1, OCEL1, OCIAD1, OCLN, ODAD1, ODAD3, ODAD4, ODC1, ODF1, ODF2, ODF2L, OFD1, OFD1P17, OGA, OGDHL, OGFOD1, OGFOD2, OGFOD3,
OGFR, OGG1, OGT, OIP5, OIT3, OLA1, OLA1P2, OLFM1, OLFM2, OLFML2A, OLFML2B, OLFML3, OLIG1, OLIG2, OMA1, OMD, OOEPP2, OPA1, OPA1-AS1, OPHN1, OPN3, OPRK1, OPRL1, OPRM1, OPTN,
OR10A3, OR10H3, OR10X1, OR10Z1, OR11G2, OR11N1P, OR13A1, OR13C7, OR1J1, OR2H1, OR2U1P, OR2W1-AS1, OR3B1P, OR4A49P, OR4B2P, OR4Q3, OR51A5P, OR51B6, OR51E1, OR51Q1, OR56A4, OR5AK1P, OR5B2, OR5M5P, OR5S1P,
OR5T2, OR6C72P, OR6D1P, OR6R1P, OR7E14P, OR8B10P, OR8K5, OR9K2, ORAI1, ORAI2, ORAI3, ORC1, ORC2, ORC3, ORC4, ORC5, ORC6, ORMDL1, ORMDL2, ORMDL3, OS9, OSBP2, OSBPL10, OSBPL11, OSBPL1A,
OSBPL5, OSBPL6, OSBPL7, OSBPL8, OSBPL9, OSCAR, OSCP1, OSER1, OSER1-DT, OSGEP, OSGEPL1, OSGEPL1-AS1, OSGIN1, OSGIN2, OSMR, OSR1, OSR2, OST4, OSTCP1, OSTF1, OSTM1, OSTM1-AS1, OTOF, OTOG, OTUB1,
OTUB2, OTUD3, OTUD4, OTUD5, OTUD6B, OTUD6B-AS1, OTUD7A, OTUD7B, OTULIN, OTULIN-DT, OTX1, OTX2, OVCA2, OVCH1, OVGP1, OVOL1, OVOL2, OVOL3, OXA1L, OXA1L-DT, OXCT1, OXLD1, OXNAD1, OXSM, OXSR1,
OXTR, P2RX1, P2RX3, P2RX4, P2RX5, P2RX5-TAX1BP3, P2RX6, P2RY1, P2RY2, P2RY6, P2RY8, P3H1, P3H2, P3H2-AS1, P3H3, P3H4, P4HA2, P4HA3, P4HA3-AS1, P4HB, PA2G4, PAAF1, PABIR1, PABIR2, PABIR3,
PABPC1, PABPC1L, PABPC4, PABPC4-AS1, PABPN1, PACC1, PACRG, PACRGL, PACS1, PACS2, PACSIN2, PACSIN3, PADI1, PADI2, PAEP, PAEPP1, PAF1, PAFAH1B1, PAFAH1B2, PAFAH1B3, PAFAH2, PAG1, PAGR1, PAH, PAICS,
PAIP1, PAIP2, PAIP2B, PAK1, PAK1IP1, PAK4, PALB2, PALM, PALM3, PALMD, PALS2, PAM, PAN2, PAN3, PANK1, PANK1-AS1, PANK2, PANK3, PANK4, PANO1, PAOX, PAPLN, PAPOLA, PAPOLG, PAPPA2

Factor: ZNF263 (zinc finger protein 263)
